Rhoa
Rattus norvegicus, miEAA, miRTarBase mature

microRNAs (2):
- rno-miR-133a-5p
- rno-miR-141-3p
